Phenotype: Bowing of the long bones
Species: Homo sapiens
Database: Human Phenotype Ontology gene annotations
Description: A bending or abnormal curvature of a long bone.
Identifier: HP:0006487
Synonyms: Bowed long bones; Bowing of long bones; Camptomelia; Diaphyseal bowing; Diaphyseal bowing of long bones
Parent terms: is a Abnormal diaphysis morphology
Child terms with annotated genes: Bowing of the legs (269); Progressive bowing of long bones (3); Anterior bowing of long bones (1); Bowing of the arm (47)

Genes with this phenotype in their diseases (89):
- BCR (BCR activator of RhoGEF and GTPase): Distal 22q11.2 microdeletion syndrome (ORPHA:261330, occasional)
- PYCR1 (pyrroline-5-carboxylate reductase 1): autosomal recessive cutis laxa type 2B (OMIM:612940)
- TMEM216 (transmembrane protein 216): Meckel syndrome 2 (OMIM:603194, 4/8); Meckel syndrome (ORPHA:564, occasional)
- SNX10 (sorting nexin 10): Autosomal recessive malignant osteopetrosis (ORPHA:667, very frequent)
- SOX9 (SRY-box transcription factor 9): Campomelic dysplasia (ORPHA:140, very frequent); campomelic dysplasia (OMIM:114290, 3/5)
- RMRP (RNA component of mitochondrial RNA processing endoribonuclease): Cartilage-hair hypoplasia (ORPHA:175, very frequent)
- FBN2 (fibrillin 2): congenital contractural arachnodactyly (OMIM:121050, 25/79)
- B9D1 (B9 domain containing 1): Meckel syndrome (ORPHA:564, occasional)
- MMP9 (matrix metallopeptidase 9): Metaphyseal anadysplasia (ORPHA:1040, very frequent)
- FAM20C (FAM20C golgi associated secretory pathway kinase): lethal osteosclerotic bone dysplasia (OMIM:259775, occasional)
- TNFSF11 (TNF superfamily member 11): Autosomal recessive malignant osteopetrosis (ORPHA:667, very frequent)
- TMEM107 (transmembrane protein 107): Meckel syndrome (ORPHA:564, occasional)
- SMOC1 (SPARC related modular calcium binding 1): Microphthalmia with limb anomalies (ORPHA:1106, occasional)
- TENT5A (terminal nucleotidyltransferase 5A): osteogenesis imperfecta, type 18 (OMIM:617952)
- RECQL4 (RecQ like helicase 4): Baller-Gerold syndrome (ORPHA:1225, frequent)
- CC2D2A (coiled-coil and C2 domain containing 2A): Meckel syndrome (ORPHA:564, occasional)
- PHEX (phosphate regulating endopeptidase X-linked): X-linked hypophosphatemia (ORPHA:89936, frequent)
- PLOD2 (procollagen-lysine,2-oxoglutarate 5-dioxygenase 2): Bruck syndrome (ORPHA:2771, occasional)
- PRKAR1A (protein kinase cAMP-dependent type I regulatory subunit alpha): Acrodysostosis (ORPHA:950, frequent)
- FBN1 (fibrillin 1): Shprintzen-Goldberg syndrome (ORPHA:2462, occasional)
- TNFRSF11B (TNF receptor superfamily member 11b): juvenile Paget disease (OMIM:239000); Juvenile Paget disease (ORPHA:2801, very frequent)
- ATP7A (ATPase copper transporting alpha): Menkes disease (ORPHA:565, occasional)
- CRKL (CRK like proto-oncogene, adaptor protein): Distal 22q11.2 microdeletion syndrome (ORPHA:261330, occasional)
- SERPINH1 (serpin family H member 1): osteogenesis imperfecta type 10 (OMIM:613848, 1/1)
- PCYT1A (phosphate cytidylyltransferase 1A, choline): Spondylometaphyseal dysplasia-cone-rod dystrophy syndrome (ORPHA:85167, very frequent)
- MKS1 (MKS transition zone complex subunit 1): Meckel syndrome (ORPHA:564, occasional); Meckel syndrome, type 1 (OMIM:249000)
- LIFR (LIF receptor subunit alpha): Stüve-Wiedemann syndrome 1 (OMIM:601559); Stüve-Wiedemann syndrome (ORPHA:3206, very frequent)
- TCIRG1 (T cell immune regulator 1, ATPase H+ transporting V0 subunit a3): Autosomal recessive malignant osteopetrosis (ORPHA:667, very frequent)
- B9D2 (B9 domain containing 2): Meckel syndrome (ORPHA:564, occasional)
- B4GALT7 (beta-1,4-galactosyltransferase 7): Ehlers-Danlos syndrome, spondylodysplastic type, 1 (OMIM:130070)
- ANO5 (anoctamin 5): Gnathodiaphyseal dysplasia (ORPHA:53697, very frequent); gnathodiaphyseal dysplasia (OMIM:166260)
- CEP290 (centrosomal protein 290): Meckel syndrome (ORPHA:564, occasional); Meckel syndrome 4 (OMIM:611134, occasional)
- SHOX (SHOX homeobox): Langer mesomelic dysplasia (ORPHA:2632, very frequent)
- COL2A1 (collagen type II alpha 1 chain): Platyspondylic dysplasia, Torrance type (ORPHA:85166, very frequent)
- MMP13 (matrix metallopeptidase 13): Metaphyseal anadysplasia (ORPHA:1040, very frequent); Metaphyseal chondrodysplasia, Spahr type (ORPHA:2501, very frequent)
- CREB3L1 (cAMP responsive element binding protein 3 like 1): osteogenesis imperfecta type 16 (OMIM:616229, 1/1)
- WDR35 (WD repeat domain 35): short-rib thoracic dysplasia 7 with or without polydactyly (OMIM:614091)
- B3GALT6 (beta-1,3-galactosyltransferase 6): B3GALT6-related spondylodysplastic Ehlers-Danlos syndrome (ORPHA:536467, very frequent); Ehlers-Danlos syndrome, spondylodysplastic type, 2 (OMIM:615349, 10/10)
- SP7 (Sp7 transcription factor): osteogenesis imperfecta type 12 (OMIM:613849, 1/1)
- PPIB (peptidylprolyl isomerase B): osteogenesis imperfecta type 9 (OMIM:259440, 1/1)
- TCTN1 (tectonic family member 1): Meckel syndrome (ORPHA:564, occasional)
- CRTAP (cartilage associated protein): Cole-Carpenter syndrome (ORPHA:2050, very frequent)
- CSPP1 (centrosome and spindle pole associated protein 1): Meckel syndrome (ORPHA:564, occasional)
- FGFR3 (fibroblast growth factor receptor 3): thanatophoric dysplasia type 1 (OMIM:187600); Hypochondroplasia (ORPHA:429, occasional); Thanatophoric dysplasia type 1 (ORPHA:1860, very frequent)
- TRPV4 (transient receptor potential cation channel subfamily V member 4): parastremmatic dwarfism (OMIM:168400, 3/3)
- ESCO2 (establishment of sister chromatid cohesion N-acetyltransferase 2): Roberts syndrome (ORPHA:3103, very frequent)
- SH3PXD2B (SH3 and PX domains 2B): Frank-Ter Haar syndrome (OMIM:249420, 8/16)
- HSPG2 (heparan sulfate proteoglycan 2): Silverman-Handmaker type dyssegmental dysplasia (OMIM:224410); Schwartz-Jampel syndrome type 1 (OMIM:255800, 2/3); Schwartz-Jampel syndrome (ORPHA:800, very frequent)
- FKBP10 (FKBP prolyl isomerase 10): Bruck syndrome (ORPHA:2771, occasional)
- P4HB (prolyl 4-hydroxylase subunit beta): Cole-Carpenter syndrome (ORPHA:2050, very frequent)
- SCARF2 (scavenger receptor class F member 2): Van den Ende-Gupta syndrome (ORPHA:2460, frequent)
- NFIX (nuclear factor I X): Marshall-Smith syndrome (ORPHA:561, very frequent)
- SKI (SKI proto-oncogene): Shprintzen-Goldberg syndrome (ORPHA:2462, occasional)
- SEC24D (SEC24 homolog D, COPII component): Cole-Carpenter syndrome (ORPHA:2050, very frequent)
- WNT7A (Wnt family member 7A): Phocomelia, Schinzel type (ORPHA:2879, very frequent)
- CLCN7 (Cl-/H+ antiporter 7): Autosomal recessive malignant osteopetrosis (ORPHA:667, very frequent)
- FLNA (filamin A): frontometaphyseal dysplasia 1 (OMIM:305620, 2/11); Otopalatodigital syndrome type 1 (ORPHA:90650, frequent); Otopalatodigital syndrome type 2 (ORPHA:90652, very frequent); 2 more
- TCTN2 (tectonic family member 2): Meckel syndrome (ORPHA:564, occasional)
- PTH1R (parathyroid hormone 1 receptor): Blomstrand lethal chondrodysplasia (ORPHA:50945, frequent); Metaphyseal chondrodysplasia, Jansen type (ORPHA:33067, frequent); metaphyseal chondrodysplasia, Jansen type (OMIM:156400)
- EXT1 (exostosin glycosyltransferase 1): Multiple osteochondromas (ORPHA:321, occasional)
- TMEM231 (transmembrane protein 231): Meckel syndrome (ORPHA:564, occasional)
- EXT2 (exostosin glycosyltransferase 2): Multiple osteochondromas (ORPHA:321, occasional)
- RNU4ATAC (RNA, U4atac small nuclear): microcephalic osteodysplastic primordial dwarfism type I (OMIM:210710, 1/10)
- TBXAS1 (thromboxane A synthase 1): Ghosal hematodiaphyseal dysplasia (ORPHA:1802, very frequent)
- TNFRSF11A (TNF receptor superfamily member 11a): familial expansile osteolysis (OMIM:174810); Paget disease of bone 2, early-onset (OMIM:602080); Juvenile Paget disease (ORPHA:2801, very frequent)
- TMEM67 (transmembrane protein 67): Meckel syndrome (ORPHA:564, occasional)
- RPGRIP1 (RPGR interacting protein 1): Meckel syndrome (ORPHA:564, occasional)
- CTC1 (CST telomere replication complex component 1): cerebroretinal microangiopathy with calcifications and cysts 1 (OMIM:612199)
- CCDC134 (coiled-coil domain containing 134): osteogenesis imperfecta, type XXII (OMIM:619795, 3/3)
- PTPN11 (protein tyrosine phosphatase non-receptor type 11): metachondromatosis (OMIM:156250)
- HBB (hemoglobin subunit beta): Beta-thalassemia major (ORPHA:231214, frequent); Unstable beta globin chain variant disease (ORPHA:231226, occasional)
- IL6ST (interleukin 6 cytokine family signal transducer): Stuve-Wiedemann syndrome 2 (OMIM:619751, 5/6)
- OSTM1 (osteoclastogenesis associated transmembrane protein 1): Autosomal recessive malignant osteopetrosis (ORPHA:667, very frequent)
- TRIP11 (thyroid hormone receptor interactor 11): Odontochondrodysplasia (ORPHA:166272, occasional)
- RPGRIP1L (RPGRIP1 like): Meckel syndrome, type 5 (OMIM:611561, 2/3); Meckel syndrome (ORPHA:564, occasional)
- PDE4D (phosphodiesterase 4D): Acrodysostosis (ORPHA:950, frequent)
- POR (cytochrome p450 oxidoreductase): Congenital adrenal hyperplasia due to cytochrome P450 oxidoreductase deficiency (ORPHA:95699, occasional)
- EFEMP2 (EGF-like fibulin extracellular matrix protein 2): cutis laxa, autosomal recessive, type 1B (OMIM:614437, 1/1)
- NPR2 (natriuretic peptide receptor 2): Acromesomelic dysplasia, Maroteaux type (ORPHA:40, frequent)
- TCTN3 (tectonic family member 3): Meckel syndrome (ORPHA:564, occasional); Joubert syndrome 18 (OMIM:614815, 2/8)
- MAPK1 (mitogen-activated protein kinase 1): Distal 22q11.2 microdeletion syndrome (ORPHA:261330, occasional)
- SLC26A2 (solute carrier family 26 member 2): Diastrophic dysplasia (ORPHA:628, very frequent)
- BMPR1B (bone morphogenetic protein receptor type 1B): Acromesomelic dysplasia, Grebe type (ORPHA:2098, very frequent)
- SLC2A2 (solute carrier family 2 member 2): Fanconi-Bickel syndrome (ORPHA:2088, occasional)
- NOTCH2 (notch receptor 2): Hajdu-Cheney syndrome (ORPHA:955, occasional)
- FGFR1 (fibroblast growth factor receptor 1): osteoglophonic dysplasia (OMIM:166250)
- GDF5 (growth differentiation factor 5): Acromesomelic dysplasia, Grebe type (ORPHA:2098, very frequent)
- TMEM237 (transmembrane protein 237): Meckel syndrome (ORPHA:564, occasional)
- TXNDC15 (thioredoxin domain containing 15): Meckel syndrome (ORPHA:564, occasional); meckel syndrome 14 (OMIM:619879, 1/1)

Further genes annotated to more specific terms (236):
ACAN, ACP5, ACTA1, ADNP, ALPL, ANAPC1, ARCN1, ARSB, ARSK, ATRX, B2M, B3GAT3, BAZ1B, BCOR, BGN, BHLHA9, BMP1, BNIP1, BPNT2, BRAF, BRF1, BUD23, CACHD1, CAMK2A, CANT1,
CBFB, CBS, CCDC47, CCN2, CCN6, CDC45, CENPT, CFL2, CHST3, CILK1, CLCN5, CLDN16, CLIP2, CLTCL1, COG5, COL10A1, COL11A1, COL11A2, COL1A1, COL1A2, COL9A1, COL9A2, COL9A3, COMP, CPLANE1,
CSGALNACT1, CTCF, CTNS, CYP19A1, CYP27B1, CYP2R1, CYP3A4, DDR2, DDRGK1, DLK1, DMP1, DNAJC30, DYM, DYNC2H1, DYNC2I1, DYNC2LI1, EFL1, EHHADH, EIF2AK3, EIF4H, ELN, ENPP1, EVC, EVC2, FDXR,
FGF23, FGFR2, FIBP, FKBP6, FLNB, FN1, GALNS, GAN, GLB1, GLI1, GLI3, GNPNAT1, GNPTG, GORAB, GTF2I, GTF2IRD1, GTF2IRD2, GUSB, H3-3B, HEATR3, HERC2, HOXA11, HPGD, HS2ST1, HS6ST1,
IARS2, IDH1, IDH2, IDUA, IFIH1, IFT172, IFT43, IFT57, IHH, IPO8, KAT6A, KDELR2, KDM2B, KDM6B, KIAA0753, KIF22, KIF7, KLHL41, KRAS, LAMA5, LBR, LIMK1, LMOD3, LONP1, LRP5,
LTBP1, MAGEL2, MAN2B1, MAP2K1, MAP2K2, MAP3K7, MATN3, MBTPS2, MCTP2, MED16, MEG3, MEGF8, METTL27, MKRN3, MKRN3-AS1, MPZ, MTAP, MTX2, NAA60, NCF1, NDUFAF6, NEB, NEK8, NEK9, NF1,
NKX3-2, NPAP1, NSD1, OCRL, ORC1, ORC6, P3H1, P4HTM, PAPSS2, PCNT, PDGFRB, PEPD, PHLDB1, PLAAT3, PMP22, POLR1A, POLR3A, POLRMT, PRKACA, PRKACB, PRKG2, PSMD12, PUS3, PWAR1, PWRN1,
RAB23, RAB33B, RAD21, RBM8A, RFC2, RFC4, RIPK4, RMP64, RNU6ATAC, ROR2, RPL13, RSPO2, RSPRY1, RTL1, RUNX2, SATB2, SERPINF1, SETBP1, SF3B2, SFRP4, SGMS2, SLC10A7, SLC13A1, SLC34A1, SLC34A3,
SLCO2A1, SNHG14, SNORD115-1, SNORD116-1, SPARC, SPART, SPTBN1, SRSF1, STX1A, TBC1D7, TBL2, TBX5, TFE3, TGDS, TGFB1, TMEM270, TMEM38B, TONSL, TPM2, TRPS1, TRPV6, TTI1, TUBB3, UFSP2, UGP2,
UNC13A, VDR, VPS13B, VPS35L, VPS37D, WDR62, XYLT1, ZBTB20, ZEB2, ZNF699, ZPR1
